Polycythemia
Homo sapiens, Harmonizome dataset DisGeNET Gene-Disease Associations

Abnormally high mass or concentration of red blood cells in the blood, either due to an increase in erythropoiesis or a decrease in plasma volume. (Experimental Factor Ontology, EFO_0005804)

Link: https://www.disgenet.org/browser/0/1/0/C0032461
Set type: disease
Association: gene-disease associations curated from genetic association studies
Measurement: genetic association by data aggregation from genome-wide association and other genetic association studies

Genes (77):
ABL1 ACO1 ACVRL1 ALB ARHGEF7 ASCC1 ASPRV1 ASXL1 BCL2L1 BCR BGN BPGM CBFA2T2 CBLIF CCND1 CD177 CD40 CUL2 CYB5R3 EDN1 EGFR EGLN1 EGLN2 EGLN3 ELOB
ELOC ENG EPAS1 EPO EPOR FBN1 FH FUT1 G6PD GH1 GYPA HBA1 HBB HBG2 HCK HIF1A IGF1 JAK2 KLK1 KLK12 KLK4 MAPK8 MAPK9 MIF MT3
MYRF NFE2 NFKB1 NPTN PDC PIK3R1 PIK3R2 PKLR PPP1R12C PPP1R13B RAPGEF5 RBX1 RUNX1 SDHD SERPINE1 SESN2 SETD2 SLC30A10 SMUG1 SOCS1 SST STAT5A STAT5B TCHH TMEM258
VEGFA VHL
